# protein localization to cell cortex

Organism: Mus musculus
Source: Gene Ontology annotations
Aspect: biological process
Evidence codes: IEA electronic annotation; IMP mutant phenotype; ISO sequence orthology

A process in which a protein is transported to, or maintained in, the cell cortex.

Genes annotated directly (4):
- Ezr (ezrin): involved in, IEA; ISO
- Ilk (integrin linked kinase): involved in, IMP PMID:20951348
- Mex3b (mex3 RNA binding family member B): acts upstream of or within, IMP PMID:24803656
- Nubp1 (nucleotide binding protein 1): acts upstream of or within, IMP PMID:23028652

Identifier: GO:0072697
Synonyms: protein localisation to cell cortex
Parent terms: is a protein localization to cell periphery
